DegU iModulon
Bacillus subtilis 168, iModulonDB, dataset modulome

Regulator: DegU
Category: Other
Overlap with the known regulon: precision 37%, recall 12%
Method: independent component analysis of an RNA expression compendium
Expression variance explained: 0.59%

Member genes:
- yczC (BSU_02710): unknown
- ycdA (BSU_02780): lipoprotein [Function unknown]
- BSU_02785: hypothetical protein
- yfjD (BSU_08140): unknown [Function unknown]
- yfjC (BSU_08150): unknown [Function unknown]
- yfjB (BSU_08160): unknown [Function unknown]
- yfjA (BSU_08170): unknown [Function unknown]
- yhdX (BSU_09630): unknown
- yjhA (BSU_12180): lipoprotein
- yjhB (BSU_12190): unknown [Nucleotide transport and metabolism]
- efp (BSU_24450): elongation factor P [Translation, ribosomal structure and biogenesis]
- relA (BSU_27600): GTP pyrophosphokinase [Transcription]
- yueC (BSU_31850): part of the type VII protein secretion system [Function unknown]
- yueB (BSU_31860): part of the type VII protein secretion system, receptor for phage SPPI [Function unknown]
- yukB (BSU_31875): membrane [[protein|FtsK]]/[[protein|125325B485FBC60798EDA4B4BFB24C6FCBC4C513]]-like ATPase, part of the type VII protein secretion system [Cell cycle control and cell division]
- yukC (BSU_31890): membrane pseudokinase-like protein, part of the type VII protein secretion system [Function unknown]
- yukD (BSU_31900): ubiquitin-like protein, part of the type VII protein secretion system, putative bacteriocin [Function unknown]
- yukE (BSU_31910): unknown [Function unknown]
- yvzA (BSU_34830): unknown
- yvcB (BSU_34840): unknown [Function unknown]
- yvcA (BSU_34850): lipoprotein [Function unknown]
- ywqJ (BSU_36190): putative toxin
- ywqI (BSU_36200): unknown
- ywqH (BSU_36210): unknown
- yxiD (BSU_39300): toxin [Function unknown]
- yxiC (BSU_39310): unknown [Function unknown]
- yxiB (BSU_39320): unknown
